Organism: Schizosaccharomyces pombe
Source: Gene Ontology annotations
Aspect: biological process
Evidence codes: IMP mutant phenotype

Genes annotated directly (1):
- avt5 (vacuolar amino acid transmembrane transporter Avt5): involved in, IMP (happens during cellular response to nitrogen starvation) PMID:20388511

Further genes annotated to more specific terms (1):
odc1

GO term: L-glutamate import
The directed movement of L-glutamate, the L-enantiomer of the anion of 2-aminopentanedioic acid, into a cell or organelle.
Identifier: GO:0051938
Synonyms: L-glutamate uptake
Parent terms: is a dicarboxylic acid transport; is a acidic amino acid transport; is a L-amino acid transport
Child terms with annotated genes: L-glutamate transmembrane transport (2)
